Relations of Homo sapiens PCM1 in curated interaction databases, through Pathway Commons

PCM1 interacts with ABCD3 (IntAct/BioGRID) [PMID 26638075]; ABI1 (IntAct/BioGRID) [PMID 27107012]; ABI2 (IntAct/BioGRID/HPRD) [PMID 16189514, 29892012, 32296183]; ACBD3 (BioGRID) [PMID 35384245]; ACOT9 (IntAct/BioGRID) [PMID 26638075]; ACSL3 (BioGRID) [PMID 35384245]; ACTB (IntAct/BioGRID) [PMID 30021884]; ACTR2 (IntAct/BioGRID) [PMID 26638075]; ACVR2A (BioGRID) [PMID 33961781]; ADAM10 (BioGRID) [PMID 32062451]; AGBL4 (BioGRID) [PMID 36674791]; AGFG1 (BioGRID) [PMID 35384245]; AHI1 (IntAct/BioGRID) [PMID 26638075]; AIP (BioGRID) [PMID 19366855, 32062451, 35384245]; AKAP9 (DIP/BioGRID) [PMID 26297806, 30217970]; ALB (BioGRID) [PMID 35384245]; ALDH3A2 (BioGRID) [PMID 35384245]; ALG13 (BioGRID) [PMID 34133714]; ALK (BioGRID) [PMID 35384245]; ANK3 (BioGRID) [PMID 32062451]; ANKLE2 (BioGRID) [PMID 32062451, 35384245]; ANKRD26 (IntAct/BioGRID) [PMID 26638075, 34079125]; APEX1 (BioGRID) [PMID 28986522]; APOA1 (BioGRID) [PMID 35384245]; APP (IntAct/BioGRID) [PMID 31413325, 32062451, 35914814].
PCM1 interacts with AR (BioGRID) [PMID 32814769]; ARC (BioGRID) [PMID 32062451]; ARFGAP2 (BioGRID) [PMID 35384245]; ARFGAP3 (BioGRID) [PMID 35384245]; ARL16 (BioGRID) [PMID 35844135]; ASNS (BioGRID) [PMID 35384245]; ATF1 (BioGRID) [PMID 21956701]; ATG14 (IntAct/BioGRID) [PMID 28514442, 33961781]; ATG16L1 (BioGRID) [PMID 30196744]; ATP5MG (IntAct/BioGRID) [PMID 26638075]; AURKA (BioGRID) [PMID 32989298]; B2M (BioGRID) [PMID 35384245]; BACE2 (IntAct) [PMID 35914814]; BAG6 (BioGRID) [PMID 26496610]; BAIAP2 (IntAct/BioGRID) [PMID 26638075, 32062451]; BASP1 (BioGRID) [PMID 32062451]; BBIP1 (IntAct) [PMID 22500027]; BBLN (BioGRID) [PMID 33961781]; BBS1 (IntAct) [PMID 17574030, 18000879]; BBS2 (IntAct) [PMID 17574030, 18000879]; BBS4 (IntAct/BioGRID/HPRD) [PMID 15107855, 17574030, 18000879, 18772192, 19081074, 22500027]; BBS5 (IntAct) [PMID 17574030]; BBS7 (IntAct) [PMID 17574030]; BBS9 (IntAct) [PMID 17574030]; BFSP1 (BioGRID) [PMID 33961781].
PCM1 interacts with BICD1 (IntAct/BioGRID) [PMID 26638075, 28718761]; BICD2 (IntAct/BioGRID) [PMID 26638075, 34079125, 34133714]; BIN3 (IntAct/BioGRID) [PMID 28514442]; BMPR1A (BioGRID) [PMID 33961781]; BRD1 (BioGRID) [PMID 31753913]; BTF3 (IntAct/BioGRID) [PMID 26638075, 33644029]; BTRC (BioGRID) [PMID 25900982]; C2CD3 (IntAct/BioGRID) [PMID 26638075, 34079125]; C6orf118 (IntAct/BioGRID) [PMID 28514442, 33961781]; C9orf72 (BioGRID) [PMID 35384245]; CACYBP (BioGRID) [PMID 35384245, 35705526]; CAMLG (BioGRID) [PMID 32062451]; CAMSAP1 (IntAct/BioGRID) [PMID 26638075, 34079125]; CAMSAP2 (IntAct/BioGRID) [PMID 26638075, 34079125]; CAMSAP3 (BioGRID) [PMID 34079125]; CANX (BioGRID) [PMID 35384245, 36736316]; CAPZB (BioGRID) [PMID 35271311]; CASK (IntAct/BioGRID) [PMID 21988832, 30217970]; CBL (BioGRID) [PMID 12727845, 15677445, 28794017, 32062451]; CBLC (BioGRID) [PMID 18753381, 24466333]; CC2D1A (IntAct/BioGRID) [PMID 26638075, 34079125]; CC2D2A (IntAct/BioGRID) [PMID 26638075]; CCDC112 (IntAct/BioGRID) [PMID 26638075, 34079125]; CCDC13 (IntAct) [PMID 24816561]; CCDC138 (IntAct/BioGRID) [PMID 26638075, 33961781, 34079125].
PCM1 interacts with CCDC14 (IntAct/DIP/BioGRID) [PMID 26297806, 26496610, 26638075, 34079125]; CCDC172 (IntAct/BioGRID) [PMID 27107012, 28514442, 33961781]; CCDC18 (IntAct/BioGRID) [PMID 26638075, 34079125]; CCDC183 (IntAct/BioGRID) [PMID 26186194, 28514442, 33961781]; CCDC22 (IntAct/BioGRID) [PMID 26638075, 33961781, 34079125]; CCDC40 (IntAct/BioGRID) [PMID 28514442, 33961781]; CCDC47 (BioGRID) [PMID 35384245]; CCDC57 (BioGRID) [PMID 34079125]; CCDC61 (IntAct) [PMID 31789463]; CCDC65 (IntAct/BioGRID) [PMID 28514442, 33961781]; CCDC66 (IntAct/BioGRID) [PMID 26638075, 34079125]; CCDC77 (IntAct/BioGRID) [PMID 26638075, 34079125]; CCDC8 (BioGRID) [PMID 24711643]; CCDC85C (IntAct/BioGRID) [PMID 26638075, 34079125]; CCDC92 (IntAct/BioGRID) [PMID 26638075]; CCHCR1 (IntAct/DIP/BioGRID) [PMID 26297806, 27107012, 32296183, 34079125]; CCNB1 (IntAct/BioGRID) [PMID 26638075, 35384245]; CCNB1IP1 (BioGRID) [PMID 33961781]; CCNB2 (IntAct/BioGRID) [PMID 26638075, 33961781, 34079125]; CCP110 (IntAct/BioGRID) [PMID 24421332, 26638075, 34079125, 35709258]; CDC123 (IntAct/BioGRID) [PMID 26638075]; CDC37 (BioGRID) [PMID 35384245]; CDC42 (BioGRID) [PMID 30217970]; CDCA3 (BioGRID) [PMID 35384245]; CDCA8 (BioGRID) [PMID 36736316].
PCM1 interacts with CDH2 (BioGRID) [PMID 32062451]; CDK1 (BioGRID) [PMID 23345402]; CDK5RAP2 (IntAct/DIP/BioGRID) [PMID 26297806, 34079125, 35709258]; CDK5RAP3 (BioGRID) [PMID 35384245]; CDKL2 (IntAct/BioGRID) [PMID 32707033]; CENPE (IntAct/BioGRID) [PMID 26496610, 34079125]; CENPJ (IntAct/BioGRID) [PMID 26496610, 26638075, 34079125]; CEP104 (IntAct/BioGRID) [PMID 26638075]; CEP112 (BioGRID) [PMID 34079125]; CEP120 (IntAct/BioGRID) [PMID 26638075, 34079125]; CEP128 (IntAct/BioGRID) [PMID 26638075, 34079125]; CEP131 (IntAct/DIP/BioGRID) [PMID 21956701, 24089205, 24121310, 26297806, 26638075, 31067453 and 3 more]; CEP135 (IntAct/BioGRID) [PMID 26496610, 26638075, 34079125]; CEP152 (IntAct/DIP/BioGRID) [PMID 26297806, 26638075, 34079125]; CEP162 (IntAct/BioGRID) [PMID 26638075, 34079125]; CEP164 (IntAct/BioGRID) [PMID 26638075, 34079125]; CEP170 (IntAct/DIP/BioGRID) [PMID 26297806, 26638075]; CEP170B (BioGRID) [PMID 34079125]; CEP170P1 (IntAct/BioGRID) [PMID 26496610]; CEP192 (IntAct/BioGRID) [PMID 26638075, 34079125]; CEP20 (IntAct/BioGRID) [PMID 20551181, 26638075, 34079125]; CEP250 (BioGRID) [PMID 23443559]; CEP290 (IntAct/BioGRID) [PMID 18772192, 24421332, 26638075, 34079125]; CEP295 (BioGRID) [PMID 34079125]; CEP350 (IntAct/BioGRID) [PMID 26638075, 31067453, 34079125].
PCM1 interacts with CEP43 (IntAct/BioGRID) [PMID 26496610, 26638075]; CEP55 (IntAct/BioGRID) [PMID 26638075, 34079125]; CEP57L1 (IntAct/BioGRID) [PMID 26638075, 34079125]; CEP63 (IntAct/DIP/BioGRID) [PMID 26297806, 26638075, 31413325, 34079125]; CEP72 (IntAct/DIP/BioGRID/HPRD) [PMID 10688190, 16189514, 19447967, 23443559, 26297806, 26638075 and 2 more]; CEP85 (IntAct/BioGRID) [PMID 26638075, 34079125]; CEP85L (BioGRID) [PMID 34079125]; CEP89 (IntAct/BioGRID) [PMID 26638075, 34079125]; CEP95 (IntAct/BioGRID) [PMID 26638075, 34079125]; CEP97 (IntAct/BioGRID) [PMID 24421332, 26638075, 34079125]; CERS2 (BioGRID) [PMID 32062451]; CETN1 (BioGRID) [PMID 33961781]; CETN3 (BioGRID) [PMID 35271311]; CFAP184 (BioGRID) [PMID 33961781]; CFAP36 (BioGRID) [PMID 35384245]; CFAP97 (IntAct/BioGRID) [PMID 26638075]; CFTR (IntAct) [PMID 36012204]; CHMP2B (BioGRID) [PMID 35384245]; CHMP4B (BioGRID) [PMID 35384245]; CHMP7 (BioGRID) [PMID 35384245]; CHP1 (BioGRID) [PMID 32062451]; CKAP2 (IntAct/BioGRID) [PMID 26638075, 34079125]; CKAP2L (IntAct/BioGRID) [PMID 26638075, 34079125]; CKAP4 (BioGRID) [PMID 35384245]; CKB (BioGRID) [PMID 32062451].
PCM1 interacts with CLCC1 (BioGRID) [PMID 35384245]; CLGN (BioGRID) [PMID 36736316]; CLINT1 (BioGRID) [PMID 35384245]; CLTC (BioGRID) [PMID 21956701]; CLU (BioGRID) [PMID 32062451, 35384245]; CNOT10 (IntAct/BioGRID) [PMID 26638075]; CNOT9 (BioGRID) [PMID 29395067]; CNTLN (BioGRID) [PMID 34079125]; CNTRL (IntAct/BioGRID) [PMID 26638075]; CNTROB (BioGRID) [PMID 34079125]; COG5 (IntAct/BioGRID) [PMID 28514442, 33961781]; COMMD2 (IntAct/BioGRID) [PMID 26638075]; COMMD4 (IntAct/BioGRID) [PMID 26638075]; CPD (BioGRID) [PMID 35384245]; CRK (BioGRID) [PMID 9393871, 25241761, 32062451]; CRKL (BioGRID) [PMID 32062451]; CRMP1 (BioGRID) [PMID 35384245]; CSNK1A1 (IntAct/BioGRID) [PMID 26638075, 34079125]; CSNK1D (IntAct/BioGRID) [PMID 26638075, 32707033]; CSNK1E (IntAct/BioGRID) [PMID 26496610, 26638075, 34079125]; CSPP1 (IntAct/BioGRID) [PMID 26186194, 26638075, 28514442, 34079125]; CSTPP1 (IntAct/BioGRID) [PMID 26638075, 33961781, 34079125]; CTNNB1 (BioGRID) [PMID 19223551, 32062451]; CTNND1 (BioGRID) [PMID 32062451]; CUL3 (BioGRID) [PMID 35563538].
PCM1 interacts with CYFIP1 (BioGRID) [PMID 32062451]; CYLD (BioGRID) [PMID 31067453]; CYTH4 (IntAct/BioGRID) [PMID 32296183]; DAPK3 (IntAct/BioGRID) [PMID 26638075]; DDIT3 (IntAct/BioGRID) [PMID 27107012, 33961781]; DDRGK1 (BioGRID) [PMID 35384245]; DDX23 (BioGRID) [PMID 30217970]; DDX39A (BioGRID) [PMID 32393512]; DENND1A (BioGRID) [PMID 34133714]; DHCR24 (BioGRID) [PMID 32062451]; DIAPH3 (IntAct/BioGRID) [PMID 26638075, 34079125]; DIP2A (BioGRID) [PMID 35384245]; DISC1 (BioGRID) [PMID 33961781]; DKK3 (IntAct/BioGRID) [PMID 28514442, 33961781]; DLG5 (BioGRID) [PMID 34079125]; DNAJA2 (BioGRID) [PMID 35384245]; DNAJB11 (BioGRID) [PMID 35384245]; DOK1 (BioGRID) [PMID 12087092]; DOK2 (BioGRID) [PMID 11470823]; DOK4 (BioGRID) [PMID 11470823]; DOK5 (BioGRID) [PMID 11470823, 15286081]; DOK6 (BioGRID) [PMID 15286081]; DSP (IntAct/BioGRID) [PMID 26638075, 34079125]; DUSP16 (BioGRID) [PMID 33961781]; DUSP26 (BioGRID) [PMID 28065597].
PCM1 interacts with DYNLL1 (IntAct/BioGRID) [PMID 26496610, 30217970]; DYRK2 (IntAct/BioGRID) [PMID 32707033]; E2F1 (BIND) [PMID 12808131]; E2F4 (IntAct/BioGRID) [PMID 21988832]; ECPAS (IntAct/BioGRID) [PMID 16189514]; EEA1 (IntAct/BioGRID) [PMID 29568061]; EGFR (BioGRID) [PMID 24658140, 25402006, 28460442]; EGLN3 (BioGRID) [PMID 26972000]; EMC1 (BioGRID) [PMID 35384245]; EMC2 (BioGRID) [PMID 35384245]; EMC7 (BioGRID) [PMID 35384245]; EMD (BioGRID) [PMID 35384245]; ENTR1 (IntAct/BioGRID) [PMID 26638075]; EPCAM (BioGRID) [PMID 32062451]; EPHB4 (BioGRID) [PMID 33961781]; EPN1 (BioGRID) [PMID 32062451]; EPS8 (IntAct/BioGRID/HPRD) [PMID 16189514]; ERBB2 (BioGRID) [PMID 30898150]; ERBIN (BioGRID) [PMID 32062451]; ERC1 (IntAct/BioGRID) [PMID 26638075, 34079125]; ESR1 (IntAct/BioGRID) [PMID 34591612]; ESR2 (BioGRID) [PMID 29509190]; ESYT1 (BioGRID) [PMID 35384245]; EWSR1 (BioGRID) [PMID 21956701]; EXOC4 (IntAct/BioGRID) [PMID 26638075].
PCM1 interacts with EXOC8 (IntAct/BioGRID/HPRD) [PMID 16189514, 32296183]; FAF2 (BioGRID) [PMID 32062451]; FAM120C (BioGRID) [PMID 29395067]; FAM184A (BioGRID) [PMID 33957083, 34079125]; FAM184B (BioGRID) [PMID 34079125]; FAM81A (IntAct/BioGRID) [PMID 32296183]; FAM81B (IntAct/BioGRID) [PMID 28514442, 33961781]; FAM9B (BioGRID) [PMID 33961781]; FANCD2 (BioGRID) [PMID 32062451]; FAT1 (BioGRID) [PMID 32062451]; FBF1 (IntAct/BioGRID) [PMID 26638075]; FBXO7 (BioGRID) [PMID 27503909]; FGFR4 (BioGRID) [PMID 35384245]; FILIP1 (BioGRID) [PMID 33961781]; FMR1 (IntAct) [PMID 31413325]; FNDC3A (BioGRID) [PMID 35384245]; FRS2 (BioGRID) [PMID 11360177, 32062451]; FUS (BioGRID) [PMID 21956701]; FXR2 (BioGRID) [PMID 30217970]; FYCO1 (DIP) [PMID 24089205]; GAB1 (BioGRID) [PMID 32062451]; GABARAP (IntAct/DIP/BioGRID) [PMID 24089205, 28712572]; GABARAPL1 (IntAct) [PMID 28712572]; GABARAPL2 (IntAct/DIP) [PMID 24089205, 28712572]; GABRA1 (BioGRID) [PMID 36030824].
PCM1 interacts with GAS8 (BioGRID) [PMID 34079125]; GCC2 (BioGRID) [PMID 34079125]; GDNF (BioGRID) [PMID 32062451]; GFRA1 (BioGRID) [PMID 9192898, 10829012]; GGA3 (BioGRID) [PMID 35384245]; GLI2 (IntAct/BioGRID) [PMID 35140242]; GNAO1 (IntAct/BioGRID) [PMID 26638075]; GOLGA1 (BioGRID) [PMID 34079125]; GOLGA2 (IntAct/BioGRID) [PMID 27107012, 29568061]; GOLGA3 (BioGRID) [PMID 35384245]; GOLGA6A (BioGRID) [PMID 33961781]; GOPC (BioGRID) [PMID 35384245]; GORASP2 (BioGRID) [PMID 35384245]; GPATCH1 (IntAct/BioGRID) [PMID 26638075]; GPR50 (BioGRID) [PMID 33961781]; GPRIN1 (BioGRID) [PMID 32062451]; GPRIN3 (BioGRID) [PMID 32062451]; GRB10 (BioGRID) [PMID 7665556, 28794017]; GRB2 (BioGRID) [PMID 7665556, 8183561, 10995764, 15677445, 32062451]; GRB7 (BioGRID) [PMID 8631863]; GRN (BioGRID) [PMID 34133714]; GSK3A (BioGRID) [PMID 36779422]; GSK3B (IntAct/BioGRID) [PMID 17139249, 36779422]; GTF2IRD1 (BioGRID) [PMID 35384245]; H3C1 (BioGRID) [PMID 26496610].
PCM1 interacts with H3C10 (BioGRID) [PMID 26496610]; H3C11 (BioGRID) [PMID 26496610]; H3C12 (BioGRID) [PMID 26496610]; H3C2 (BioGRID) [PMID 26496610]; H3C3 (BioGRID) [PMID 26496610]; H3C4 (BioGRID) [PMID 26496610]; H3C6 (BioGRID) [PMID 26496610]; H3C7 (BioGRID) [PMID 26496610]; H3C8 (BioGRID) [PMID 26496610]; HAP1 (BioGRID/HPRD) [PMID 9361024]; HAUS1 (IntAct/BioGRID) [PMID 24981860, 26638075, 33961781, 34079125]; HAUS2 (IntAct/BioGRID) [PMID 23443559, 24981860, 26496610, 26638075, 34079125]; HAUS3 (IntAct/BioGRID) [PMID 24981860, 26638075, 34079125]; HAUS4 (IntAct/BioGRID) [PMID 24981860, 26638075, 33961781, 34079125]; HAUS5 (IntAct/BioGRID) [PMID 24981860, 26638075, 34079125]; HAUS6 (IntAct/BioGRID) [PMID 24981860, 26638075, 34079125]; HAUS7 (IntAct/BioGRID) [PMID 24981860, 26638075, 34079125]; HAUS8 (IntAct/BioGRID) [PMID 24981860, 26638075, 34079125]; HDAC1 (BioGRID) [PMID 34709266]; HERC2 (IntAct/BioGRID) [PMID 25476789, 26638075, 29426014]; HGS (BioGRID) [PMID 35384245]; HLA-A (BioGRID) [PMID 35384245]; HMMR (IntAct/BioGRID) [PMID 26638075, 34079125]; HNRNPD (BioGRID) [PMID 26496610]; HNRNPL (BioGRID) [PMID 28611215].
PCM1 interacts with HNRNPUL1 (BioGRID) [PMID 21956701]; HOOK2 (IntAct) [PMID 34882091]; HOOK3 (BioGRID) [PMID 28718761]; HPX (BioGRID) [PMID 35384245]; HSD17B10 (BioGRID) [PMID 35384245]; HSP90AA1 (BioGRID) [PMID 22939624]; HSPA5 (BioGRID) [PMID 35384245]; HYOU1 (BioGRID) [PMID 35384245]; IBTK (IntAct/BioGRID) [PMID 26638075]; ICE2 (BioGRID) [PMID 26496610]; IDH3B (IntAct/BioGRID) [PMID 26638075]; IFIH1 (IntAct) [PMID 29251827]; IFT172 (IntAct/BioGRID) [PMID 26638075, 34079125]; IFT20 (IntAct/BioGRID) [PMID 26638075]; IFT22 (IntAct/BioGRID) [PMID 26638075]; IFT57 (IntAct/BioGRID) [PMID 26638075, 34079125]; IFT74 (IntAct/BioGRID) [PMID 26638075, 34079125]; IFT81 (IntAct/BioGRID) [PMID 26186194, 26638075, 28514442, 33961781, 34079125]; IGF1R (BioGRID) [PMID 32062451]; IKBKG (BioGRID) [PMID 20098747]; ING2 (IntAct/BioGRID) [PMID 28514442, 33961781]; ING5 (IntAct/BioGRID/HPRD) [PMID 16189514, 33961781]; INSR (BioGRID) [PMID 35384245]; INTS4 (BioGRID) [PMID 34133714]; IPO5 (IntAct/BioGRID) [PMID 26638075].
PCM1 interacts with IQCB1 (IntAct/BioGRID) [PMID 26638075]; ISG15 (BioGRID) [PMID 33024031]; ITM2C (BioGRID) [PMID 32062451]; ITPRID2 (IntAct/BioGRID) [PMID 26186194, 28514442, 33961781]; KAT5 (BioGRID) [PMID 34133714]; KATNAL1 (IntAct) [PMID 26929214]; KATNAL2 (IntAct) [PMID 26929214]; KATNB1 (IntAct) [PMID 26929214]; KCTD12 (IntAct/BioGRID) [PMID 26638075]; KDM1A (BioGRID) [PMID 34709266]; KEAP1 (DIP) [PMID 24089205]; KIAA0586 (IntAct/BioGRID) [PMID 24421332, 34079125]; KIAA0753 (IntAct/DIP/BioGRID) [PMID 26297806, 26638075, 34079125]; KIAA1217 (BioGRID) [PMID 34079125]; KIAA1328 (IntAct/BioGRID) [PMID 26638075, 34079125]; KIAA1671 (BioGRID) [PMID 34079125]; KIF14 (IntAct/BioGRID) [PMID 26638075, 34079125]; KIF15 (BioGRID) [PMID 34079125]; KIF1B (BioGRID) [PMID 34079125]; KIF20A (IntAct/BioGRID) [PMID 26638075]; KIF7 (IntAct/BioGRID) [PMID 26496610, 26638075, 34079125]; KIZ (IntAct/BioGRID) [PMID 26638075, 34079125]; KLC1 (BioGRID) [PMID 30217970]; KLC4 (BioGRID) [PMID 30217970]; KNSTRN (IntAct/BioGRID) [PMID 26638075, 33961781].
PCM1 interacts with KRT1 (BioGRID) [PMID 33961781]; KRT14 (BioGRID) [PMID 33961781]; KRT15 (IntAct/BioGRID/HPRD) [PMID 16189514]; KRT16 (BioGRID) [PMID 33961781]; KRT19 (IntAct/BioGRID/HPRD) [PMID 16189514, 34079125]; KRT2 (BioGRID) [PMID 33961781]; KRT24 (IntAct/BioGRID) [PMID 27107012]; KRT38 (BioGRID) [PMID 33961781]; KRT73 (BioGRID) [PMID 33961781]; KRT81 (BioGRID) [PMID 33961781]; KRT83 (BioGRID) [PMID 33961781]; KRT86 (BioGRID) [PMID 33961781]; KYNU (BioGRID) [PMID 26496610]; LARP4 (BioGRID) [PMID 34133714]; LATS1 (BioGRID) [PMID 34079125]; LATS2 (BioGRID) [PMID 24255178]; LCA5 (IntAct/BioGRID) [PMID 26638075, 34079125]; LCA5L (IntAct/BioGRID) [PMID 28514442, 33961781]; LCP1 (BioGRID) [PMID 35384245]; LEMD3 (BioGRID) [PMID 33961781, 35384245]; LLGL1 (BioGRID) [PMID 32062451]; LMAN1 (BioGRID) [PMID 35384245]; LNPK (BioGRID) [PMID 32062451, 33961781]; LNX1 (BioGRID) [PMID 29121065]; LPXN (IntAct/BioGRID) [PMID 28514442, 33961781].
PCM1 interacts with LRIG2 (BioGRID) [PMID 32062451]; LRRC49 (IntAct/BioGRID) [PMID 26638075, 28514442, 33961781, 34079125]; LRRCC1 (IntAct/BioGRID) [PMID 26638075, 28514442, 33961781, 34079125]; LRRK1 (BioGRID) [PMID 29513927]; LSM2 (BioGRID) [PMID 34133714]; LUZP1 (IntAct/BioGRID) [PMID 26638075, 34079125]; MACO1 (BioGRID) [PMID 32062451]; MAGED1 (IntAct/BioGRID) [PMID 26638075, 34079125]; MAGEL2 (BioGRID) [PMID 34265304]; MANEA (BioGRID) [PMID 33961781]; MAP1B (DIP) [PMID 24089205]; MAP1LC3B (IntAct/DIP/BioGRID) [PMID 24089205, 29149599]; MAP1LC3C (IntAct) [PMID 28712572]; MAP7 (BioGRID) [PMID 33961781]; MAP7D3 (IntAct/BioGRID) [PMID 26638075, 34079125]; MAPK1 (BioGRID) [PMID 25241761]; MAPK3 (BioGRID) [PMID 25241761]; MAPRE1 (IntAct/BioGRID) [PMID 26496610, 35271311]; MARK2 (BioGRID) [PMID 32062451]; MAX (BIND) [PMID 12808131]; MB21D2 (BioGRID) [PMID 35384245]; MCM10 (IntAct/BioGRID) [PMID 26638075, 34079125]; MCRS1 (IntAct/BioGRID) [PMID 16186106, 26638075, 32296183]; MED29 (IntAct/BioGRID) [PMID 26638075]; MED4 (IntAct/BioGRID) [PMID 25281560, 26638075, 33961781, 34079125].
PCM1 interacts with MIB1 (IntAct/BioGRID) [PMID 21956701, 24121310, 25795303, 26638075, 31462741, 32062451 and 2 more]; MINDY4 (BioGRID) [PMID 29795372]; MIS18A (IntAct/BioGRID) [PMID 26638075, 28514442, 33961781]; MIS18BP1 (IntAct/BioGRID) [PMID 26638075, 34079125]; MMGT1 (BioGRID) [PMID 35384245]; MOB4 (IntAct/BioGRID) [PMID 26638075]; MORF4L1 (BioGRID) [PMID 34133714]; MOSPD2 (BioGRID) [PMID 35384245]; MPHOSPH9 (IntAct/BioGRID) [PMID 26638075, 34079125]; MPRIP (IntAct/BioGRID) [PMID 26638075]; MTM1 (BioGRID) [PMID 28675297]; MTMR7 (BioGRID) [PMID 27432908]; MYC (BIND) [PMID 12808131]; MYO1B (BioGRID) [PMID 35384245]; MYO6 (IntAct/BioGRID) [PMID 29467281]; MYO9A (IntAct/BioGRID) [PMID 26638075]; NAA40 (BioGRID) [PMID 33916271]; NAV1 (IntAct/BioGRID) [PMID 26638075, 34079125]; NCK1 (BioGRID) [PMID 35384245]; NCK2 (BioGRID) [PMID 32062451]; NCKAP5L (IntAct/BioGRID) [PMID 26638075, 34079125]; NCOA7 (BioGRID) [PMID 35384245]; NCSTN (BioGRID) [PMID 32062451]; NDC80 (IntAct/BioGRID) [PMID 26638075, 27107012, 34079125]; NDN (BioGRID) [PMID 32529326].
PCM1 interacts with NDUFA9 (BioGRID) [PMID 34133714]; NEBL (BioGRID) [PMID 33961781]; NECAB2 (IntAct/BioGRID) [PMID 27107012, 28514442, 32296183, 33961781]; NEDD1 (IntAct/BioGRID) [PMID 26496610, 26638075, 34079125]; NEDD4 (BioGRID) [PMID 28794017]; NEURL4 (BioGRID) [PMID 22261722]; NF2 (BioGRID) [PMID 32062451]; NIBAN2 (BioGRID) [PMID 32062451]; NIN (IntAct/BioGRID) [PMID 26638075, 28718761, 30217970, 34079125]; NINL (IntAct/BioGRID) [PMID 26638075]; NME7 (IntAct/BioGRID) [PMID 26638075]; NOL11 (IntAct/BioGRID) [PMID 26638075]; NOTCH2 (BioGRID) [PMID 32062451]; NOTCH2NLA (BioGRID) [PMID 25416956, 25910212]; NOTCH3 (BioGRID) [PMID 25356737]; NRP1 (BioGRID) [PMID 32062451]; NRTN (BioGRID) [PMID 9192898]; NTRK1 (BioGRID) [PMID 25921289]; NUCB2 (BioGRID) [PMID 35384245]; NUDCD3 (BioGRID) [PMID 35384245]; NUDT19 (BioGRID) [PMID 35384245]; NUF2 (IntAct/BioGRID) [PMID 26638075, 34079125]; NUMB (BioGRID) [PMID 32062451]; NUMBL (BioGRID) [PMID 32062451]; NUP155 (BioGRID) [PMID 35384245].
PCM1 interacts with NUPR1 (BioGRID) [PMID 32780723]; NYNRIN (BioGRID) [PMID 34079125]; OAT (BioGRID) [PMID 35384245]; OBSL1 (BioGRID) [PMID 24711643]; ODF2 (IntAct/BioGRID) [PMID 26638075, 34079125]; ODF2L (IntAct/BioGRID) [PMID 26638075, 34079125]; OFD1 (IntAct/DIP/BioGRID) [PMID 24089205, 26496610, 26638075, 34079125]; ORM1 (BioGRID) [PMID 35384245]; OSBPL8 (BioGRID) [PMID 35384245]; PAK5 (IntAct/BioGRID) [PMID 32707033]; PAN2 (BioGRID) [PMID 23398456]; PCBP3 (IntAct/BioGRID) [PMID 26638075]; PCDH19 (BioGRID) [PMID 32062451]; PCDH7 (BioGRID) [PMID 32062451]; PCDHGB5 (BioGRID) [PMID 32062451]; PCNT (IntAct/DIP/BioGRID/HPRD) [PMID 11171385, 24816561, 26297806, 26496610, 26638075, 34079125]; PDCL (BioGRID) [PMID 35384245]; PDIA4 (BioGRID) [PMID 35384245]; PDLIM7 (BioGRID) [PMID 12176011, 24466333]; PDXDC1 (BioGRID) [PMID 35384245]; PDZD8 (BioGRID) [PMID 33961781, 35384245]; PDZRN3 (BioGRID) [PMID 34079125]; PEA15 (BioGRID) [PMID 32062451]; PEAK1 (BioGRID) [PMID 32062451]; PFDN1 (BioGRID) [PMID 35384245].
PCM1 interacts with PGRMC2 (BioGRID) [PMID 35384245]; PHACTR4 (BioGRID) [PMID 32062451]; PHF21A (BioGRID) [PMID 34709266]; PHLPP1 (BioGRID) [PMID 33397691]; PIBF1 (IntAct/DIP/BioGRID) [PMID 26297806, 26638075, 34079125]; PIK3R1 (BioGRID) [PMID 10995764, 32062451]; PIK3R2 (BioGRID) [PMID 35384245]; PINK1 (BioGRID) [PMID 31300519]; PKM (IntAct) [PMID 24606918]; PKN2 (IntAct/BioGRID) [PMID 26638075]; PLCG1 (BioGRID) [PMID 8628282, 25241761, 32062451]; PLEKHG1 (BioGRID) [PMID 34079125]; PLEKHH3 (BioGRID) [PMID 33961781]; PLK1 (IntAct/BioGRID) [PMID 23345402, 26638075, 34079125]; PLXNB2 (BioGRID) [PMID 32062451]; POC5 (IntAct/BioGRID) [PMID 26638075]; PPIB (BioGRID) [PMID 21956701]; PPIE (BioGRID) [PMID 34133714]; PPP1R13B (BioGRID) [PMID 34079125]; PPP1R9B (IntAct/BioGRID) [PMID 26638075, 34079125]; PPP2CA (IntAct/BioGRID) [PMID 26496610]; PPP2R3C (IntAct/BioGRID) [PMID 26496610]; PPP2R5A (BioGRID) [PMID 35384245]; PRC1 (BioGRID) [PMID 30217970, 34133714]; PRKAR2A (BioGRID) [PMID 32062451].
PCM1 interacts with PRKAR2B (IntAct/BioGRID) [PMID 26496610]; PRKCI (BioGRID) [PMID 30217970]; PRPF6 (BioGRID) [PMID 34133714]; PTBP3 (IntAct) [PMID 22575643]; PTGDS (BioGRID) [PMID 35384245]; PTK2 (BioGRID) [PMID 25241761]; PTK7 (BioGRID) [PMID 32062451]; PTPN1 (BioGRID) [PMID 32062451, 35384245]; PTPN11 (BioGRID) [PMID 35384245]; PTPN13 (BioGRID) [PMID 32062451]; PTPRA (BioGRID) [PMID 32062451]; PTPRF (BioGRID) [PMID 11121408]; PTPRR (BioGRID) [PMID 28065597]; RAB3GAP1 (BioGRID) [PMID 32062451, 35384245]; RAB3GAP2 (BioGRID) [PMID 35384245]; RABAC1 (BioGRID) [PMID 33961781]; RAE1 (IntAct/BioGRID) [PMID 26638075]; RAF1 (BioGRID) [PMID 36244648]; RALBP1 (IntAct/BioGRID) [PMID 32296183]; RAPH1 (BioGRID) [PMID 32062451]; RASSF7 (IntAct/BioGRID) [PMID 26186194, 28514442, 33961781]; RASSF8 (IntAct/BioGRID) [PMID 26186194, 28514442, 33961781]; RB1CC1 (BioGRID) [PMID 34226595]; RBM11 (IntAct) [PMID 35914814]; RBM5 (BioGRID) [PMID 30217970].
PCM1 interacts with RBP3 (BioGRID) [PMID 35384245]; RCOR1 (BioGRID) [PMID 34709266]; RDX (BioGRID) [PMID 35384245]; REPIN1 (BioGRID) [PMID 33961781]; RGPD5 (BioGRID) [PMID 34079125]; RGPD6 (BioGRID) [PMID 34079125]; RIGI (BioGRID) [PMID 32513696]; RINL (BioGRID) [PMID 35384245]; RINT1 (IntAct/BioGRID) [PMID 27107012]; RNF149 (BioGRID) [PMID 33961781]; RNF168 (BioGRID) [PMID 27558965]; RNF31 (BioGRID) [PMID 27545878]; ROR2 (BioGRID) [PMID 32062451]; RPA2 (BioGRID) [PMID 30217970]; RPGRIP1 (IntAct/BioGRID) [PMID 26638075]; RPGRIP1L (IntAct/BioGRID) [PMID 26638075, 34079125]; RPS25 (BioGRID) [PMID 35831314]; RPS6KA3 (BioGRID) [PMID 35384245]; RRM2 (IntAct/BioGRID) [PMID 26638075, 35384245]; S100A2 (BioGRID) [PMID 33961781]; S100A9 (BioGRID) [PMID 35384245]; SASS6 (IntAct/BioGRID) [PMID 26638075, 34079125]; SAV1 (IntAct/BioGRID) [PMID 24255178]; SCARB2 (IntAct/BioGRID) [PMID 30833792]; SCFD1 (BioGRID) [PMID 35384245].
PCM1 interacts with SCLT1 (IntAct/BioGRID) [PMID 26638075, 34079125]; SDF2L1 (BioGRID) [PMID 33961781, 35384245]; SEC22B (BioGRID) [PMID 35384245]; SEC23A (BioGRID/HPRD) [PMID 14520415, 35384245]; SEC23B (BioGRID) [PMID 35384245]; SEC23IP (BioGRID) [PMID 35384245]; SEC24A (BioGRID) [PMID 35384245]; SEC24B (BioGRID) [PMID 35384245]; SEC31A (BioGRID) [PMID 35384245]; SECISBP2 (IntAct/BioGRID) [PMID 26638075]; SEL1L (BioGRID) [PMID 32062451]; SEPTIN10 (BioGRID) [PMID 34079125]; SEPTIN12 (IntAct) [PMID 25775403]; SEPTIN8 (BioGRID) [PMID 35384245]; SERPINF1 (BioGRID) [PMID 35384245]; SFN (IntAct) [PMID 36931259]; SGTB (BioGRID) [PMID 26496610]; SH3GL2 (BioGRID) [PMID 35384245]; SHANK2 (BioGRID) [PMID 28794017]; SHC1 (BioGRID) [PMID 8183561, 9047384, 28213521, 32062451]; SHC4 (BioGRID) [PMID 28213521]; SIAH1 (BioGRID) [PMID 35705526]; SIRT7 (BioGRID) [PMID 22586326]; SKA1 (IntAct/BioGRID) [PMID 26638075]; SLAIN2 (IntAct/BioGRID) [PMID 26496610].
PCM1 interacts with SLC25A41 (IntAct/BioGRID) [PMID 26186194, 28514442, 33961781]; SMAP2 (BioGRID) [PMID 35384245]; SMARCD2 (IntAct/BioGRID) [PMID 26638075]; SMCR8 (BioGRID) [PMID 35384245]; SMG5 (IntAct/BioGRID) [PMID 26638075]; SMG7 (IntAct/BioGRID) [PMID 26638075, 34079125]; SMIM5 (BioGRID) [PMID 33961781]; SMN1 (BioGRID) [PMID 32062451]; SMN2 (BioGRID) [PMID 32062451]; SNAP29 (BioGRID) [PMID 35384245]; SNAP91 (BioGRID) [PMID 33961781]; SNRPE (IntAct/BioGRID) [PMID 26638075]; SNX6 (BioGRID) [PMID 35384245]; SORT1 (BioGRID) [PMID 26496610]; SP110 (BioGRID) [PMID 31753913]; SPAG5 (IntAct/DIP/BioGRID) [PMID 26297806, 34079125]; SPATA2 (BioGRID) [PMID 31067453]; SPATA24 (IntAct/BioGRID) [PMID 26638075, 34079125]; SPATS2 (IntAct/BioGRID) [PMID 26638075, 34079125]; SPC24 (IntAct/BioGRID) [PMID 26638075]; SPDL1 (BioGRID) [PMID 30258100]; SPICE1 (IntAct/BioGRID) [PMID 26638075, 28514442, 33961781, 34079125]; SPINT2 (BioGRID) [PMID 32062451]; SPZ1 (IntAct/BioGRID) [PMID 35140242]; SQSTM1 (DIP) [PMID 24089205].
PCM1 interacts with SRC (BioGRID) [PMID 10070972, 32062451, 33961781]; SREK1IP1 (IntAct/BioGRID) [PMID 26638075]; SRGAP1 (BioGRID) [PMID 34079125]; SRGAP2 (IntAct/BioGRID) [PMID 26638075, 34079125]; SRPRA (BioGRID) [PMID 35384245]; SRPRB (BioGRID) [PMID 35384245]; SRY (BioGRID) [PMID 33961781]; SSBP1 (IntAct/BioGRID) [PMID 26638075]; SSX2IP (IntAct/BioGRID) [PMID 24397932, 26638075, 34079125]; STAM2 (BioGRID) [PMID 35384245]; STAT3 (BioGRID) [PMID 11536047, 12637586, 15485908, 25241761]; STAU1 (IntAct/BioGRID) [PMID 26638075]; STIL (IntAct/BioGRID) [PMID 26638075]; STIM1 (BioGRID) [PMID 35384245]; STIM2 (BioGRID) [PMID 35384245]; STRN (BioGRID) [PMID 33961781]; STRN4 (IntAct/BioGRID) [PMID 26638075]; STX10 (BioGRID) [PMID 33961781]; STX18 (BioGRID) [PMID 35384245]; STX5 (BioGRID) [PMID 35384245]; SUGT1 (BioGRID) [PMID 35384245]; SUPT5H (IntAct/BioGRID) [PMID 26638075]; SYAP1 (BioGRID) [PMID 32062451, 35384245]; SYNCRIP (BioGRID) [PMID 26496610]; TACC1 (BioGRID) [PMID 35384245].
PCM1 interacts with TACC2 (BioGRID) [PMID 35384245]; TAF1 (BIND) [PMID 12808131]; TANC1 (IntAct/BioGRID) [PMID 26638075, 34079125]; TAX1BP1 (BioGRID) [PMID 33545068]; TBC1D31 (IntAct/BioGRID) [PMID 26638075, 34079125]; TCHP (IntAct/BioGRID) [PMID 26638075, 34079125]; TERF2 (BioGRID) [PMID 35271311]; TES (BioGRID) [PMID 35384245]; TEX9 (IntAct/BioGRID) [PMID 26638075, 34079125]; TF (BioGRID) [PMID 35384245]; TFIP11 (IntAct/BioGRID) [PMID 27107012, 34133714]; TGFBR1 (BioGRID) [PMID 32062451]; TIMP1 (BioGRID) [PMID 33961781]; TIPARP (BioGRID) [PMID 35439318]; TLN1 (BioGRID) [PMID 35044719]; TMEM214 (BioGRID) [PMID 33961781]; TMPO (BioGRID) [PMID 35384245]; TMX1 (BioGRID) [PMID 35384245]; TNIK (IntAct/BioGRID) [PMID 32707033]; TNIP1 (IntAct/BioGRID) [PMID 26638075]; TOR1AIP1 (BioGRID) [PMID 35384245]; TP53BP2 (IntAct/BioGRID) [PMID 26638075, 34079125]; TPGS1 (IntAct/BioGRID) [PMID 26638075, 33961781, 34079125]; TPTE2 (BioGRID) [PMID 28675297]; TRAF3IP1 (IntAct/BioGRID) [PMID 26638075, 31413325, 34079125].
PCM1 interacts with TRIM37 (BioGRID) [PMID 32908313]; TRIM67 (BioGRID) [PMID 36215168]; TRIOBP (BioGRID/HPRD) [PMID 16189514, 34079125]; TRO (BioGRID) [PMID 34079125]; TSC1 (BioGRID) [PMID 28561026]; TSPYL1 (IntAct/BioGRID) [PMID 26638075, 28514442, 33961781]; TTC12 (IntAct/BioGRID) [PMID 26638075]; TTC3 (BioGRID) [PMID 34079125]; TTC4 (BioGRID) [PMID 35384245]; TTC8 (IntAct) [PMID 17574030]; TTF2 (IntAct/BioGRID) [PMID 26638075]; TTK (IntAct/BioGRID) [PMID 26638075, 34079125]; TTLL4 (IntAct/BioGRID) [PMID 26638075, 33961781]; TTLL5 (IntAct/BioGRID) [PMID 26638075, 34079125]; TTR (BioGRID) [PMID 35384245]; TUBB4B (BioGRID) [PMID 35271311]; TUBG1 (IntAct/BioGRID) [PMID 29568061, 31067453]; TULP3 (BioGRID) [PMID 32062451]; TXLNA (IntAct/BioGRID) [PMID 26638075, 34079125]; TXLNG (IntAct/BioGRID) [PMID 26638075, 34079125]; TXNDC11 (BioGRID) [PMID 33961781]; TXNL4A (BioGRID) [PMID 26496610]; UBR7 (BioGRID) [PMID 29511261]; ULK1 (IntAct) [PMID 28712572]; UNC5B (BioGRID) [PMID 32062451].
PCM1 interacts with USP28 (BioGRID) [PMID 33961781]; USP9X (BioGRID) [PMID 28620049, 30584065]; VAMP3 (BioGRID) [PMID 35384245]; VANGL2 (BioGRID) [PMID 32062451]; VAPA (BioGRID) [PMID 35271311, 35384245]; VAPB (BioGRID) [PMID 35384245]; VAT1 (BioGRID) [PMID 35384245]; VCAM1 (IntAct) [PMID 22623428]; VEZT (BioGRID) [PMID 35384245]; VIRMA (BioGRID) [PMID 29507755]; VMP1 (IntAct/BioGRID) [PMID 30833792]; VPS26C (IntAct) [PMID 35914814]; VPS33B (BioGRID) [PMID 29778605]; VPS35 (BioGRID) [PMID 35271311]; VPS45 (BioGRID) [PMID 35384245]; VRK2 (BioGRID) [PMID 32062451]; WASHC3 (IntAct/BioGRID/HPRD) [PMID 16189514, 25416956, 31515488, 32296183]; WDR44 (BioGRID) [PMID 35384245]; WDR83 (IntAct/BioGRID) [PMID 26638075]; WDR90 (BioGRID) [PMID 34079125]; WRAP73 (IntAct/BioGRID) [PMID 26638075]; XRN1 (IntAct/BioGRID) [PMID 26638075]; YBEY (BioGRID) [PMID 24981860]; YKT6 (BioGRID) [PMID 35384245]; YWHAB (IntAct/BioGRID) [PMID 36931259].
PCM1 interacts with YWHAE (IntAct/BioGRID) [PMID 26616734, 30217970, 36931259]; YWHAG (IntAct/BioGRID) [PMID 36931259]; YWHAH (IntAct/BioGRID) [PMID 36931259]; YWHAQ (IntAct/BioGRID) [PMID 15161933, 36931259]; YWHAZ (IntAct/BioGRID) [PMID 15161933, 26616734, 36931259]; ZBTB48 (BioGRID) [PMID 26496610]; ZCCHC8 (BioGRID) [PMID 26496610]; ZFYVE1 (IntAct) [PMID 28712572]; ZNF24 (BioGRID) [PMID 33961781]; ZNF280C (IntAct/BioGRID) [PMID 26638075]; ZNF830 (BioGRID) [PMID 34133714]; ZRANB1 (BioGRID) [PMID 35944360].
PCM1 is in a complex with BBS4 (CORUM) [PMID 24550735]; CEP131 (CORUM) [PMID 24550735]; HOOK2 (CORUM) [PMID 21998199]; RAB8A (CORUM) [PMID 21998199].